desmosterolosis
Xenopus laevis, Alliance of Genome Resources disease annotations

A lipid metabolism disorder characterized by multiple congenital anomalies, developmental delay, intellectual disability, and elevated levels of the cholesterol precursor desmosterol that has material basis in homozygous or compound heterozygous mutation in the DHCR24 gene on chromosome 1p32.

Identifier: DOID:0070654
Synonyms: DHCR24-related condition
Parent terms: is a autosomal recessive disease; is a syndromic intellectual disability; is a lipid metabolism disorder; is a Multiple Abnormalities
Evidence codes: IEA electronic annotation

Associated genes (2):
- dhcr24.L (24-dehydrocholesterol reductase L homeolog): implicated via orthology, IEA based on DHCR24 (Hsa)
- dhcr24.S (24-dehydrocholesterol reductase S homeolog): implicated via orthology, IEA based on DHCR24 (Hsa)
